SNHG21 (Homo sapiens): relations recorded in curated interaction databases

SNHG21 interacts with APEX1 (BioGRID) [PMID 28986522].